Organism: Danio rerio
Source: FishEnrichr library Phenotype GeneRIF Predicted zscore
Set type: genes predicted for the term from their co-expression with genes already linked to it

Genes (76):
- agt (angiotensinogen)
- ahr2 (aryl hydrocarbon receptor 2)
- aldh1a2 (aldehyde dehydrogenase 1 family, member A2)
- angptl2b (angiopoietin like 2b)
- angptl6 (angiopoietin like 6)
- anxa4 (annexin A4)
- apoc1 (apolipoprotein C1)
- ar (androgen receptor)
- atp1a1a.5 (ATPase Na+/K+ transporting subunit alpha 1a, tandem duplicate 5)
- cat (catalase)
- cdh2 (cadherin 2, type 1, N-cadherin (neuronal))
- cdkl1 (cyclin dependent kinase like 1 (CDC2 related kinase))
- cdo1 (cysteine dioxygenase, type I)
- cldn15lb (claudin 15-like b)
- cobl (cordon-bleu WH2 repeat protein)
- creb3l2 (cAMP responsive element binding protein 3 like 2)
- csad (cysteine sulfinic acid decarboxylase)
- cxadr (CXADR cell adhesion molecule)
- cxcl12a (C-X-C motif chemokine ligand 12a)
- dhh (desert hedgehog signaling molecule)
- dhrs9 (dehydrogenase/reductase 9)
- dio1 (iodothyronine deiodinase 1)
- dlc (deltaC)
- dusp6 (dual specificity phosphatase 6)
- eepd1 (endonuclease/exonuclease/phosphatase family domain containing 1)
- enc3 (ectodermal-neural cortex 3)
- ephb4b (eph receptor B4b)
- erbb2 (erb-b2 receptor tyrosine kinase 2)
- esr2b (estrogen receptor 2b)
- f10 (coagulation factor X)
- fn1b (fibronectin 1b)
- foxa2 (forkhead box A2)
- foxj1a (forkhead box J1a)
- furina (furin, paired basic amino acid cleaving enzyme a)
- gas6 (growth arrest specific 6)
- gata4 (GATA binding protein 4)
- gna12a (G protein subunit alpha 12a)
- gpx4a (glutathione peroxidase 4a)
- hnf1ba (HNF1 homeobox Ba)
- hsd17b4 (hydroxysteroid 17-beta dehydrogenase 4)
- igf1 (insulin like growth factor 1)
- igf2b (insulin like growth factor 2b)
- ihha (Indian hedgehog signaling molecule a)
- il6st (interleukin 6 cytokine family signal transduce)
- itgb1a (integrin subunit beta 1a)
- kif17 (kinesin family member 17)
- krt8 (keratin 8)
- leg1.1 (liver-enriched gene 1, tandem duplicate 1)
- leg1.2 (liver-enriched gene 1, tandem duplicate 2)
- lrp5 (low density lipoprotein receptor-related protein 5)
- met (MET proto-oncogene, receptor tyrosine kinase)
- mmp14b (matrix metallopeptidase 14b (membrane-inserted))
- msrb3 (methionine sulfoxide reductase B3)
- myh10 (myosin, heavy chain 10, non-muscle)
- myo1b (myosin IB)
- myo1cb (myosin Ic, paralog b)
- onecutl (one cut domain, family member, like)
- plxnb2a.1 (plexin b2a, tandem duplicate 1)
- rab11a (RAB11a, member RAS oncogene family)
- rbp4 (retinol binding protein 4, plasma)
- rdh1 (retinol dehydrogenase 1)
- rnf213a (ring finger protein 213a)
- rock2a (rho-associated, coiled-coil containing protein kinase 2a)
- sdc2 (syndecan 2)
- shbg (sex hormone-binding globulin)
- slc26a2 (solute carrier family 26 member 2)
- slc2a2 (solute carrier family 2 member 2)
- slc4a2a (solute carrier family 4 member 2a)
- slco1d1 (solute carrier organic anion transporter family, member 1D1)
- soat2 (sterol O-acyltransferase 2)
- st3gal7 (ST3 beta-galactoside alpha-2,3-sialyltransferase 7)
- sycp1 (synaptonemal complex protein 1)
- tbx2b (T-box transcription factor 2b)
- tm4sf5 (transmembrane 4 L six family member 5)
- ttpa (tocopherol (alpha) transfer protein)
- vclb (vinculin b)

Set: pronephric duct
